Disease: body skin hyperlaxity due to vitamin K-dependent coagulation factor deficiency
Species: Homo sapiens
Database: GenCC gene-disease validity submissions
Identifier: MONDO:0012570

Genes (1):
- GGCX (gamma-glutamyl carboxylase): moderate (autosomal recessive, Ambry Genetics); strong (autosomal recessive, Labcorp Genetics (formerly Invitae)) PMID:17110937 PMID:18800149; supportive (autosomal recessive, Orphanet) PMID:17110937; definitive (autosomal recessive, G2P) PMID:24739904 PMID:28125048
